Organism: Bos taurus
Source: Gene Ontology annotations
Aspect: biological process
Evidence codes: IBA biological aspect of ancestor; IEA electronic annotation; ISS sequence or structural similarity

Genes annotated directly (2):
- LRAT (lecithin retinol acyltransferase): involved in, IBA; ISS
- RBP1 (retinol binding protein 1): involved in, IEA; ISS

GO term: vitamin A metabolic process
The chemical reactions and pathways involving any of the vitamin A compounds, retinol, retinal (retinaldehyde) and retinoic acid, all of which are derivatives of beta-carotene.
Identifier: GO:0006776
Synonyms: vitamin A metabolism
Parent terms: is a retinoid metabolic process
